Organism: Rattus norvegicus
Source: miEAA, GO Annotations indirect mature

microRNAs (3):
- rno-miR-29c-3p
- rno-miR-29b-3p
- rno-miR-29a-3p

microRNA set: negative regulation of protein exit from endoplasmic reticulum (GO:0070862)
